microRNA set: Morphine addiction
Species: Homo sapiens
Database: miEAA, KEGG mature

microRNAs (1172):
hsa-let-7a-2-3p, hsa-let-7a-3p, hsa-let-7a-5p, hsa-let-7b-3p, hsa-let-7b-5p, hsa-let-7c-5p, hsa-let-7d-3p, hsa-let-7d-5p, hsa-let-7e-5p, hsa-let-7f-1-3p, hsa-let-7f-2-3p, hsa-let-7f-5p, hsa-let-7g-3p, hsa-let-7g-5p, hsa-let-7i-5p, hsa-miR-1-3p, hsa-miR-1-5p, hsa-miR-100-3p, hsa-miR-100-5p, hsa-miR-101-3p, hsa-miR-103a-2-5p, hsa-miR-103a-3p, hsa-miR-106a-3p, hsa-miR-106a-5p, hsa-miR-106b-5p,
hsa-miR-107, hsa-miR-10a-5p, hsa-miR-10b-5p, hsa-miR-1180-5p, hsa-miR-1182, hsa-miR-1185-1-3p, hsa-miR-1185-2-3p, hsa-miR-1203, hsa-miR-1206, hsa-miR-1207-5p, hsa-miR-1208, hsa-miR-122-3p, hsa-miR-122-5p, hsa-miR-1224-3p, hsa-miR-1224-5p, hsa-miR-1225-3p, hsa-miR-1227-3p, hsa-miR-1231, hsa-miR-1233-3p, hsa-miR-1233-5p, hsa-miR-1234-3p, hsa-miR-1236-3p, hsa-miR-1237-3p, hsa-miR-1237-5p, hsa-miR-1238-3p,
hsa-miR-1238-5p, hsa-miR-124-3p, hsa-miR-1246, hsa-miR-1247-3p, hsa-miR-1248, hsa-miR-1249-5p, hsa-miR-1250-3p, hsa-miR-1251-3p, hsa-miR-1252-3p, hsa-miR-1252-5p, hsa-miR-125a-3p, hsa-miR-125b-5p, hsa-miR-126-5p, hsa-miR-1260a, hsa-miR-1260b, hsa-miR-1261, hsa-miR-1264, hsa-miR-1265, hsa-miR-1266-5p, hsa-miR-1267, hsa-miR-1268a, hsa-miR-1268b, hsa-miR-127-3p, hsa-miR-1270, hsa-miR-1271-5p,
hsa-miR-1273h-3p, hsa-miR-1273h-5p, hsa-miR-1277-5p, hsa-miR-128-3p, hsa-miR-1285-3p, hsa-miR-1287-3p, hsa-miR-1287-5p, hsa-miR-1288-5p, hsa-miR-129-5p, hsa-miR-1292-3p, hsa-miR-1295b-3p, hsa-miR-1296-3p, hsa-miR-1296-5p, hsa-miR-1297, hsa-miR-1298-3p, hsa-miR-1299, hsa-miR-1301-3p, hsa-miR-1302, hsa-miR-1303, hsa-miR-1304-3p, hsa-miR-1304-5p, hsa-miR-1305, hsa-miR-1306-5p, hsa-miR-1307-3p, hsa-miR-130a-5p,
hsa-miR-130b-3p, hsa-miR-130b-5p, hsa-miR-132-3p, hsa-miR-1321, hsa-miR-1324, hsa-miR-133a-3p, hsa-miR-133b, hsa-miR-134-5p, hsa-miR-1343-5p, hsa-miR-136-3p, hsa-miR-136-5p, hsa-miR-138-5p, hsa-miR-139-5p, hsa-miR-141-5p, hsa-miR-142-3p, hsa-miR-142-5p, hsa-miR-143-3p, hsa-miR-143-5p, hsa-miR-144-3p, hsa-miR-144-5p, hsa-miR-1468-3p, hsa-miR-146a-3p, hsa-miR-1470, hsa-miR-147a, hsa-miR-148a-3p,
hsa-miR-148a-5p, hsa-miR-148b-3p, hsa-miR-149-3p, hsa-miR-149-5p, hsa-miR-150-5p, hsa-miR-151a-3p, hsa-miR-153-5p, hsa-miR-1537-5p, hsa-miR-155-5p, hsa-miR-15a-5p, hsa-miR-15b-3p, hsa-miR-15b-5p, hsa-miR-16-1-3p, hsa-miR-16-5p, hsa-miR-17-3p, hsa-miR-17-5p, hsa-miR-181a-5p, hsa-miR-181b-2-3p, hsa-miR-181b-3p, hsa-miR-181b-5p, hsa-miR-181c-5p, hsa-miR-181d-5p, hsa-miR-182-5p, hsa-miR-1827, hsa-miR-183-3p,
hsa-miR-183-5p, hsa-miR-184, hsa-miR-185-3p, hsa-miR-185-5p, hsa-miR-186-3p, hsa-miR-186-5p, hsa-miR-188-3p, hsa-miR-188-5p, hsa-miR-18a-3p, hsa-miR-18a-5p, hsa-miR-18b-5p, hsa-miR-1908-5p, hsa-miR-1909-3p, hsa-miR-190a-3p, hsa-miR-1910-3p, hsa-miR-1911-3p, hsa-miR-1914-3p, hsa-miR-1914-5p, hsa-miR-192-3p, hsa-miR-192-5p, hsa-miR-193b-3p, hsa-miR-193b-5p, hsa-miR-194-3p, hsa-miR-195-5p, hsa-miR-196b-5p,
hsa-miR-1976, hsa-miR-199a-3p, hsa-miR-199a-5p, hsa-miR-199b-3p, hsa-miR-199b-5p, hsa-miR-19a-3p, hsa-miR-19a-5p, hsa-miR-19b-1-5p, hsa-miR-19b-2-5p, hsa-miR-19b-3p, hsa-miR-202-5p, hsa-miR-203a-3p, hsa-miR-203a-5p, hsa-miR-204-5p, hsa-miR-205-3p, hsa-miR-205-5p, hsa-miR-2052, hsa-miR-208a-5p, hsa-miR-208b-5p, hsa-miR-20a-5p, hsa-miR-20b-5p, hsa-miR-21-5p, hsa-miR-210-3p, hsa-miR-210-5p, hsa-miR-211-3p,
hsa-miR-211-5p, hsa-miR-2115-3p, hsa-miR-2115-5p, hsa-miR-2116-3p, hsa-miR-2116-5p, hsa-miR-2117, hsa-miR-212-3p, hsa-miR-212-5p, hsa-miR-214-5p, hsa-miR-215-3p, hsa-miR-216a-3p, hsa-miR-216a-5p, hsa-miR-216b-5p, hsa-miR-218-2-3p, hsa-miR-218-5p, hsa-miR-219b-3p, hsa-miR-219b-5p, hsa-miR-22-3p, hsa-miR-22-5p, hsa-miR-221-5p, hsa-miR-222-3p, hsa-miR-222-5p, hsa-miR-223-5p, hsa-miR-224-5p, hsa-miR-2276-3p,
hsa-miR-2276-5p, hsa-miR-2277-3p, hsa-miR-2278, hsa-miR-2355-3p, hsa-miR-2355-5p, hsa-miR-2392, hsa-miR-23a-3p, hsa-miR-23b-3p, hsa-miR-23c, hsa-miR-24-3p, hsa-miR-2467-3p, hsa-miR-25-5p, hsa-miR-2682-3p, hsa-miR-2682-5p, hsa-miR-26a-1-3p, hsa-miR-26a-2-3p, hsa-miR-26a-5p, hsa-miR-26b-5p, hsa-miR-27a-3p, hsa-miR-27b-3p, hsa-miR-2861, hsa-miR-296-5p, hsa-miR-297, hsa-miR-298, hsa-miR-29b-2-5p,
hsa-miR-29c-3p, hsa-miR-300, hsa-miR-302a-3p, hsa-miR-302a-5p, hsa-miR-302b-3p, hsa-miR-302b-5p, hsa-miR-302c-3p, hsa-miR-302c-5p, hsa-miR-302d-3p, hsa-miR-302d-5p, hsa-miR-302e, hsa-miR-302f, hsa-miR-3064-3p, hsa-miR-3064-5p, hsa-miR-3065-3p, hsa-miR-3065-5p, hsa-miR-30a-3p, hsa-miR-30a-5p, hsa-miR-30b-3p, hsa-miR-30b-5p, hsa-miR-30c-1-3p, hsa-miR-30c-2-3p, hsa-miR-30c-5p, hsa-miR-30d-3p, hsa-miR-30d-5p,
hsa-miR-30e-3p, hsa-miR-30e-5p, hsa-miR-31-3p, hsa-miR-3116, hsa-miR-3118, hsa-miR-3119, hsa-miR-3120-3p, hsa-miR-3120-5p, hsa-miR-3121-3p, hsa-miR-3122, hsa-miR-3124-3p, hsa-miR-3126-5p, hsa-miR-3127-3p, hsa-miR-3128, hsa-miR-3129-5p, hsa-miR-3134, hsa-miR-3135b, hsa-miR-3136-5p, hsa-miR-3138, hsa-miR-3140-3p, hsa-miR-3140-5p, hsa-miR-3147, hsa-miR-3148, hsa-miR-3149, hsa-miR-3150a-3p,
hsa-miR-3150b-3p, hsa-miR-3152-3p, hsa-miR-3153, hsa-miR-3156-3p, hsa-miR-3157-3p, hsa-miR-3157-5p, hsa-miR-3163, hsa-miR-3164, hsa-miR-3165, hsa-miR-3169, hsa-miR-3171, hsa-miR-3175, hsa-miR-3177-3p, hsa-miR-3177-5p, hsa-miR-3180, hsa-miR-3180-3p, hsa-miR-3180-5p, hsa-miR-3182, hsa-miR-3183, hsa-miR-3184-5p, hsa-miR-3186-3p, hsa-miR-3187-5p, hsa-miR-3189-3p, hsa-miR-3189-5p, hsa-miR-3190-3p,
hsa-miR-3191-5p, hsa-miR-3194-3p, hsa-miR-3196, hsa-miR-3201, hsa-miR-3202, hsa-miR-320a-3p, hsa-miR-320b, hsa-miR-320c, hsa-miR-320d, hsa-miR-323a-5p, hsa-miR-324-3p, hsa-miR-324-5p, hsa-miR-326, hsa-miR-329-3p, hsa-miR-330-5p, hsa-miR-331-3p, hsa-miR-335-3p, hsa-miR-335-5p, hsa-miR-337-3p, hsa-miR-338-3p, hsa-miR-339-5p, hsa-miR-33a-3p, hsa-miR-33a-5p, hsa-miR-33b-5p, hsa-miR-340-3p,
hsa-miR-340-5p, hsa-miR-345-3p, hsa-miR-346, hsa-miR-34a-3p, hsa-miR-34b-5p, hsa-miR-34c-5p, hsa-miR-3529-3p, hsa-miR-3606-3p, hsa-miR-3609, hsa-miR-361-3p, hsa-miR-361-5p, hsa-miR-3611, hsa-miR-3612, hsa-miR-3613-3p, hsa-miR-3614-3p, hsa-miR-3614-5p, hsa-miR-3616-3p, hsa-miR-3619-3p, hsa-miR-362-3p, hsa-miR-3620-3p, hsa-miR-3622a-3p, hsa-miR-3622a-5p, hsa-miR-3622b-3p, hsa-miR-3622b-5p, hsa-miR-363-5p,
hsa-miR-3646, hsa-miR-3650, hsa-miR-3652, hsa-miR-3659, hsa-miR-365a-3p, hsa-miR-3660, hsa-miR-3664-3p, hsa-miR-3665, hsa-miR-3667-3p, hsa-miR-367-5p, hsa-miR-3671, hsa-miR-3672, hsa-miR-3675-3p, hsa-miR-3678-3p, hsa-miR-3679-3p, hsa-miR-3680-3p, hsa-miR-3681-3p, hsa-miR-3685, hsa-miR-3689a-3p, hsa-miR-3689b-3p, hsa-miR-3689c, hsa-miR-3690, hsa-miR-3691-3p, hsa-miR-3692-3p, hsa-miR-370-3p,
hsa-miR-371b-5p, hsa-miR-372-3p, hsa-miR-373-3p, hsa-miR-374a-3p, hsa-miR-374a-5p, hsa-miR-374b-5p, hsa-miR-375-3p, hsa-miR-376a-3p, hsa-miR-376b-3p, hsa-miR-377-3p, hsa-miR-377-5p, hsa-miR-378a-3p, hsa-miR-378b, hsa-miR-378c, hsa-miR-378d, hsa-miR-378e, hsa-miR-378f, hsa-miR-378g, hsa-miR-378h, hsa-miR-378i, hsa-miR-381-3p, hsa-miR-382-3p, hsa-miR-382-5p, hsa-miR-383-3p, hsa-miR-384,
hsa-miR-3907, hsa-miR-3910, hsa-miR-3911, hsa-miR-3912-3p, hsa-miR-3913-3p, hsa-miR-3913-5p, hsa-miR-3914, hsa-miR-3915, hsa-miR-3919, hsa-miR-3922-5p, hsa-miR-3924, hsa-miR-3925-5p, hsa-miR-3926, hsa-miR-3927-3p, hsa-miR-3927-5p, hsa-miR-3928-3p, hsa-miR-3929, hsa-miR-3934-5p, hsa-miR-3937, hsa-miR-3941, hsa-miR-3943, hsa-miR-3944-5p, hsa-miR-3960, hsa-miR-3973, hsa-miR-3978,
hsa-miR-409-3p, hsa-miR-409-5p, hsa-miR-410-3p, hsa-miR-411-5p, hsa-miR-421, hsa-miR-422a, hsa-miR-423-3p, hsa-miR-423-5p, hsa-miR-424-3p, hsa-miR-424-5p, hsa-miR-425-3p, hsa-miR-425-5p, hsa-miR-4257, hsa-miR-4258, hsa-miR-4262, hsa-miR-4264, hsa-miR-4266, hsa-miR-4269, hsa-miR-4270, hsa-miR-4271, hsa-miR-4273, hsa-miR-4274, hsa-miR-4279, hsa-miR-4280, hsa-miR-4282,
hsa-miR-4284, hsa-miR-4287, hsa-miR-4288, hsa-miR-4298, hsa-miR-4302, hsa-miR-4306, hsa-miR-4307, hsa-miR-431-5p, hsa-miR-4310, hsa-miR-4311, hsa-miR-4313, hsa-miR-4318, hsa-miR-432-3p, hsa-miR-432-5p, hsa-miR-4320, hsa-miR-4325, hsa-miR-4328, hsa-miR-4329, hsa-miR-433-5p, hsa-miR-4420, hsa-miR-4422, hsa-miR-4423-3p, hsa-miR-4423-5p, hsa-miR-4425, hsa-miR-4426,
hsa-miR-4430, hsa-miR-4433a-3p, hsa-miR-4433a-5p, hsa-miR-4434, hsa-miR-4436b-5p, hsa-miR-4438, hsa-miR-4439, hsa-miR-4441, hsa-miR-4443, hsa-miR-4446-5p, hsa-miR-4447, hsa-miR-4448, hsa-miR-4450, hsa-miR-4452, hsa-miR-4455, hsa-miR-4457, hsa-miR-4458, hsa-miR-4465, hsa-miR-4469, hsa-miR-4470, hsa-miR-4471, hsa-miR-4472, hsa-miR-4477b, hsa-miR-4478, hsa-miR-4481,
hsa-miR-4482-3p, hsa-miR-4485-5p, hsa-miR-4486, hsa-miR-4488, hsa-miR-449c-5p, hsa-miR-4500, hsa-miR-4502, hsa-miR-4503, hsa-miR-4504, hsa-miR-4505, hsa-miR-4508, hsa-miR-450a-1-3p, hsa-miR-450b-5p, hsa-miR-4510, hsa-miR-4513, hsa-miR-4514, hsa-miR-4516, hsa-miR-4518, hsa-miR-4519, hsa-miR-4520-3p, hsa-miR-4524a-3p, hsa-miR-4524b-3p, hsa-miR-4526, hsa-miR-4528, hsa-miR-4530,
hsa-miR-4531, hsa-miR-4533, hsa-miR-4539, hsa-miR-4540, hsa-miR-455-3p, hsa-miR-4638-5p, hsa-miR-4639-3p, hsa-miR-4640-3p, hsa-miR-4640-5p, hsa-miR-4642, hsa-miR-4643, hsa-miR-4644, hsa-miR-4645-3p, hsa-miR-4645-5p, hsa-miR-4647, hsa-miR-4649-3p, hsa-miR-4649-5p, hsa-miR-4652-3p, hsa-miR-4656, hsa-miR-4658, hsa-miR-4659a-3p, hsa-miR-4659a-5p, hsa-miR-4659b-3p, hsa-miR-4659b-5p, hsa-miR-466,
hsa-miR-4660, hsa-miR-4662a-5p, hsa-miR-4662b, hsa-miR-4666b, hsa-miR-4667-3p, hsa-miR-4668-3p, hsa-miR-4668-5p, hsa-miR-4672, hsa-miR-4673, hsa-miR-4676-5p, hsa-miR-4677-5p, hsa-miR-4680-3p, hsa-miR-4680-5p, hsa-miR-4682, hsa-miR-4683, hsa-miR-4684-3p, hsa-miR-4684-5p, hsa-miR-4685-3p, hsa-miR-4685-5p, hsa-miR-4687-3p, hsa-miR-4689, hsa-miR-4690-3p, hsa-miR-4691-3p, hsa-miR-4691-5p, hsa-miR-4692,
hsa-miR-4695-5p, hsa-miR-4697-5p, hsa-miR-4698, hsa-miR-4703-3p, hsa-miR-4706, hsa-miR-4707-3p, hsa-miR-4708-5p, hsa-miR-4709-5p, hsa-miR-4710, hsa-miR-4711-5p, hsa-miR-4713-5p, hsa-miR-4714-5p, hsa-miR-4715-3p, hsa-miR-4716-3p, hsa-miR-4717-3p, hsa-miR-4717-5p, hsa-miR-4718, hsa-miR-4719, hsa-miR-4720-5p, hsa-miR-4722-3p, hsa-miR-4722-5p, hsa-miR-4723-3p, hsa-miR-4723-5p, hsa-miR-4724-5p, hsa-miR-4725-3p,
hsa-miR-4725-5p, hsa-miR-4726-5p, hsa-miR-4728-5p, hsa-miR-4729, hsa-miR-4731-5p, hsa-miR-4734, hsa-miR-4735-3p, hsa-miR-4735-5p, hsa-miR-4736, hsa-miR-4738-5p, hsa-miR-4739, hsa-miR-4740-5p, hsa-miR-4742-3p, hsa-miR-4742-5p, hsa-miR-4743-3p, hsa-miR-4745-5p, hsa-miR-4747-5p, hsa-miR-4749-5p, hsa-miR-4750-3p, hsa-miR-4753-3p, hsa-miR-4753-5p, hsa-miR-4755-3p, hsa-miR-4756-3p, hsa-miR-4756-5p, hsa-miR-4758-5p,
hsa-miR-4760-3p, hsa-miR-4762-5p, hsa-miR-4763-3p, hsa-miR-4767, hsa-miR-4768-3p, hsa-miR-4768-5p, hsa-miR-4770, hsa-miR-4772-3p, hsa-miR-4775, hsa-miR-4776-3p, hsa-miR-4778-3p, hsa-miR-4778-5p, hsa-miR-4779, hsa-miR-4780, hsa-miR-4782-5p, hsa-miR-4783-5p, hsa-miR-4784, hsa-miR-4786-5p, hsa-miR-4789-5p, hsa-miR-4790-3p, hsa-miR-4791, hsa-miR-4793-5p, hsa-miR-4794, hsa-miR-4795-3p, hsa-miR-4795-5p,
hsa-miR-4796-3p, hsa-miR-4797-3p, hsa-miR-4799-3p, hsa-miR-4802-3p, hsa-miR-483-3p, hsa-miR-483-5p, hsa-miR-484, hsa-miR-485-5p, hsa-miR-488-5p, hsa-miR-490-3p, hsa-miR-491-5p, hsa-miR-493-3p, hsa-miR-493-5p, hsa-miR-497-3p, hsa-miR-497-5p, hsa-miR-498-5p, hsa-miR-4999-5p, hsa-miR-499a-3p, hsa-miR-499b-3p, hsa-miR-5001-3p, hsa-miR-5003-3p, hsa-miR-5004-3p, hsa-miR-5004-5p, hsa-miR-5008-5p, hsa-miR-500a-5p,
hsa-miR-500b-3p, hsa-miR-501-3p, hsa-miR-5011-3p, hsa-miR-5011-5p, hsa-miR-502-3p, hsa-miR-504-3p, hsa-miR-504-5p, hsa-miR-5047, hsa-miR-505-3p, hsa-miR-507, hsa-miR-5087, hsa-miR-5088-3p, hsa-miR-5089-3p, hsa-miR-5089-5p, hsa-miR-510-5p, hsa-miR-511-3p, hsa-miR-512-3p, hsa-miR-512-5p, hsa-miR-513a-3p, hsa-miR-513a-5p, hsa-miR-513b-5p, hsa-miR-513c-3p, hsa-miR-513c-5p, hsa-miR-514b-5p, hsa-miR-515-5p,
hsa-miR-516b-5p, hsa-miR-5186, hsa-miR-5189-5p, hsa-miR-518a-5p, hsa-miR-518c-5p, hsa-miR-5190, hsa-miR-5193, hsa-miR-5194, hsa-miR-5196-3p, hsa-miR-5196-5p, hsa-miR-5197-5p, hsa-miR-519a-3p, hsa-miR-519b-3p, hsa-miR-519c-3p, hsa-miR-519d-3p, hsa-miR-519d-5p, hsa-miR-519e-5p, hsa-miR-520a-3p, hsa-miR-520a-5p, hsa-miR-520b-3p, hsa-miR-520c-3p, hsa-miR-520d-3p, hsa-miR-520d-5p, hsa-miR-520e-3p, hsa-miR-520f-3p,
hsa-miR-520g-3p, hsa-miR-520h, hsa-miR-524-5p, hsa-miR-525-3p, hsa-miR-525-5p, hsa-miR-526b-3p, hsa-miR-527, hsa-miR-532-3p, hsa-miR-542-3p, hsa-miR-542-5p, hsa-miR-545-5p, hsa-miR-548a-3p, hsa-miR-548aa, hsa-miR-548ac, hsa-miR-548ae-3p, hsa-miR-548ah-3p, hsa-miR-548ah-5p, hsa-miR-548aj-3p, hsa-miR-548aj-5p, hsa-miR-548am-3p, hsa-miR-548ao-5p, hsa-miR-548ap-3p, hsa-miR-548aq-3p, hsa-miR-548ar-3p, hsa-miR-548aw,
hsa-miR-548ax, hsa-miR-548az-3p, hsa-miR-548bb-3p, hsa-miR-548c-3p, hsa-miR-548d-3p, hsa-miR-548e-3p, hsa-miR-548f-3p, hsa-miR-548f-5p, hsa-miR-548g-5p, hsa-miR-548h-3p, hsa-miR-548j-3p, hsa-miR-548l, hsa-miR-548s, hsa-miR-548t-3p, hsa-miR-548x-3p, hsa-miR-548x-5p, hsa-miR-548z, hsa-miR-551a, hsa-miR-551b-3p, hsa-miR-552-3p, hsa-miR-552-5p, hsa-miR-557, hsa-miR-5579-5p, hsa-miR-5580-3p, hsa-miR-5582-3p,
hsa-miR-5584-5p, hsa-miR-5585-5p, hsa-miR-5586-3p, hsa-miR-5587-3p, hsa-miR-5587-5p, hsa-miR-5588-5p, hsa-miR-5589-3p, hsa-miR-5589-5p, hsa-miR-5590-3p, hsa-miR-5590-5p, hsa-miR-562, hsa-miR-564, hsa-miR-567, hsa-miR-568, hsa-miR-5681b, hsa-miR-5683, hsa-miR-5685, hsa-miR-5690, hsa-miR-5692a, hsa-miR-5693, hsa-miR-5695, hsa-miR-5697, hsa-miR-5698, hsa-miR-570-3p, hsa-miR-5701,
hsa-miR-5703, hsa-miR-5706, hsa-miR-5739, hsa-miR-574-5p, hsa-miR-575, hsa-miR-576-3p, hsa-miR-5787, hsa-miR-580-5p, hsa-miR-582-5p, hsa-miR-583, hsa-miR-584-5p, hsa-miR-585-3p, hsa-miR-589-3p, hsa-miR-590-3p, hsa-miR-593-3p, hsa-miR-593-5p, hsa-miR-599, hsa-miR-602, hsa-miR-603, hsa-miR-605-3p, hsa-miR-605-5p, hsa-miR-607, hsa-miR-6073, hsa-miR-6074, hsa-miR-6076,
hsa-miR-6077, hsa-miR-6080, hsa-miR-6086, hsa-miR-6088, hsa-miR-6089, hsa-miR-609, hsa-miR-6090, hsa-miR-612, hsa-miR-6124, hsa-miR-6125, hsa-miR-6126, hsa-miR-6127, hsa-miR-6128, hsa-miR-6129, hsa-miR-6130, hsa-miR-6132, hsa-miR-6133, hsa-miR-615-3p, hsa-miR-619-5p, hsa-miR-620, hsa-miR-623, hsa-miR-625-5p, hsa-miR-627-3p, hsa-miR-629-3p, hsa-miR-632,
hsa-miR-633, hsa-miR-634, hsa-miR-636, hsa-miR-638, hsa-miR-640, hsa-miR-642a-3p, hsa-miR-642a-5p, hsa-miR-642b-3p, hsa-miR-642b-5p, hsa-miR-644a, hsa-miR-645, hsa-miR-647, hsa-miR-6499-3p, hsa-miR-650, hsa-miR-6501-3p, hsa-miR-6501-5p, hsa-miR-6502-3p, hsa-miR-6503-3p, hsa-miR-6504-3p, hsa-miR-6504-5p, hsa-miR-6506-5p, hsa-miR-6508-3p, hsa-miR-651-3p, hsa-miR-6511a-3p, hsa-miR-6511a-5p,
hsa-miR-6511b-3p, hsa-miR-6513-5p, hsa-miR-6514-3p, hsa-miR-6515-3p, hsa-miR-6515-5p, hsa-miR-6516-3p, hsa-miR-6516-5p, hsa-miR-652-3p, hsa-miR-652-5p, hsa-miR-653-3p, hsa-miR-654-3p, hsa-miR-656-3p, hsa-miR-660-3p, hsa-miR-661, hsa-miR-663a, hsa-miR-664a-5p, hsa-miR-665, hsa-miR-670-3p, hsa-miR-6715a-3p, hsa-miR-6715b-3p, hsa-miR-6715b-5p, hsa-miR-6717-5p, hsa-miR-6719-3p, hsa-miR-6721-5p, hsa-miR-6722-3p,
hsa-miR-6727-3p, hsa-miR-6728-3p, hsa-miR-6729-5p, hsa-miR-6731-3p, hsa-miR-6731-5p, hsa-miR-6732-3p, hsa-miR-6733-3p, hsa-miR-6733-5p, hsa-miR-6734-3p, hsa-miR-6734-5p, hsa-miR-6736-3p, hsa-miR-6738-5p, hsa-miR-6739-3p, hsa-miR-6739-5p, hsa-miR-6741-3p, hsa-miR-6745, hsa-miR-6747-3p, hsa-miR-6747-5p, hsa-miR-6749-3p, hsa-miR-6750-5p, hsa-miR-6752-3p, hsa-miR-6754-5p, hsa-miR-6755-5p, hsa-miR-6756-3p, hsa-miR-6758-3p,
hsa-miR-6758-5p, hsa-miR-676-3p, hsa-miR-676-5p, hsa-miR-6760-3p, hsa-miR-6760-5p, hsa-miR-6763-5p, hsa-miR-6764-3p, hsa-miR-6769b-3p, hsa-miR-6771-3p, hsa-miR-6771-5p, hsa-miR-6772-5p, hsa-miR-6773-3p, hsa-miR-6776-5p, hsa-miR-6777-3p, hsa-miR-6777-5p, hsa-miR-6778-3p, hsa-miR-6778-5p, hsa-miR-6779-5p, hsa-miR-6780a-3p, hsa-miR-6780a-5p, hsa-miR-6780b-3p, hsa-miR-6780b-5p, hsa-miR-6781-3p, hsa-miR-6781-5p, hsa-miR-6783-5p,
hsa-miR-6784-3p, hsa-miR-6785-5p, hsa-miR-6786-3p, hsa-miR-6787-5p, hsa-miR-6788-5p, hsa-miR-6790-5p, hsa-miR-6791-3p, hsa-miR-6792-3p, hsa-miR-6792-5p, hsa-miR-6793-3p, hsa-miR-6794-3p, hsa-miR-6794-5p, hsa-miR-6796-3p, hsa-miR-6797-3p, hsa-miR-6797-5p, hsa-miR-6798-5p, hsa-miR-6799-5p, hsa-miR-6802-3p, hsa-miR-6804-3p, hsa-miR-6804-5p, hsa-miR-6805-5p, hsa-miR-6807-5p, hsa-miR-6808-5p, hsa-miR-6809-3p, hsa-miR-6811-3p,
hsa-miR-6814-5p, hsa-miR-6816-3p, hsa-miR-6816-5p, hsa-miR-6817-3p, hsa-miR-6818-3p, hsa-miR-6818-5p, hsa-miR-6819-3p, hsa-miR-6820-3p, hsa-miR-6821-5p, hsa-miR-6822-5p, hsa-miR-6823-5p, hsa-miR-6824-3p, hsa-miR-6825-5p, hsa-miR-6827-3p, hsa-miR-6827-5p, hsa-miR-6828-3p, hsa-miR-6828-5p, hsa-miR-6829-3p, hsa-miR-6829-5p, hsa-miR-6831-5p, hsa-miR-6832-3p, hsa-miR-6832-5p, hsa-miR-6833-3p, hsa-miR-6833-5p, hsa-miR-6835-3p,
hsa-miR-6836-3p, hsa-miR-6836-5p, hsa-miR-6837-5p, hsa-miR-6838-3p, hsa-miR-6838-5p, hsa-miR-6840-3p, hsa-miR-6842-3p, hsa-miR-6844, hsa-miR-6845-3p, hsa-miR-6846-3p, hsa-miR-6846-5p, hsa-miR-6847-3p, hsa-miR-6848-5p, hsa-miR-6849-3p, hsa-miR-6855-3p, hsa-miR-6856-5p, hsa-miR-6857-3p, hsa-miR-6857-5p, hsa-miR-6858-3p, hsa-miR-6858-5p, hsa-miR-6859-3p, hsa-miR-6860, hsa-miR-6862-3p, hsa-miR-6864-3p, hsa-miR-6866-3p,
hsa-miR-6867-3p, hsa-miR-6867-5p, hsa-miR-6868-3p, hsa-miR-6869-5p, hsa-miR-6870-3p, hsa-miR-6870-5p, hsa-miR-6871-5p, hsa-miR-6872-3p, hsa-miR-6873-3p, hsa-miR-6873-5p, hsa-miR-6875-3p, hsa-miR-6875-5p, hsa-miR-6877-3p, hsa-miR-6879-3p, hsa-miR-6881-3p, hsa-miR-6883-5p, hsa-miR-6884-5p, hsa-miR-6885-3p, hsa-miR-6886-3p, hsa-miR-6887-3p, hsa-miR-6888-3p, hsa-miR-6888-5p, hsa-miR-6889-5p, hsa-miR-6890-3p, hsa-miR-6892-3p,
hsa-miR-6893-3p, hsa-miR-6893-5p, hsa-miR-6894-5p, hsa-miR-6895-3p, hsa-miR-7-5p, hsa-miR-7106-3p, hsa-miR-7106-5p, hsa-miR-7107-5p, hsa-miR-7110-3p, hsa-miR-7111-3p, hsa-miR-7111-5p, hsa-miR-7113-3p, hsa-miR-7113-5p, hsa-miR-7114-3p, hsa-miR-7114-5p, hsa-miR-7150, hsa-miR-7151-3p, hsa-miR-7151-5p, hsa-miR-7154-3p, hsa-miR-7156-3p, hsa-miR-7156-5p, hsa-miR-7157-5p, hsa-miR-7158-3p, hsa-miR-7159-3p, hsa-miR-7159-5p,
hsa-miR-7160-3p, hsa-miR-7160-5p, hsa-miR-718, hsa-miR-744-3p, hsa-miR-744-5p, hsa-miR-7515, hsa-miR-758-5p, hsa-miR-764, hsa-miR-765, hsa-miR-766-5p, hsa-miR-767-3p, hsa-miR-767-5p, hsa-miR-769-5p, hsa-miR-7702, hsa-miR-7843-3p, hsa-miR-7845-5p, hsa-miR-7847-3p, hsa-miR-7849-3p, hsa-miR-7850-5p, hsa-miR-7855-5p, hsa-miR-7974, hsa-miR-7977, hsa-miR-8055, hsa-miR-8059, hsa-miR-8063,
hsa-miR-8064, hsa-miR-8066, hsa-miR-8068, hsa-miR-8072, hsa-miR-8073, hsa-miR-8074, hsa-miR-8076, hsa-miR-8080, hsa-miR-8081, hsa-miR-8085, hsa-miR-8088, hsa-miR-8485, hsa-miR-873-3p, hsa-miR-874-3p, hsa-miR-874-5p, hsa-miR-875-3p, hsa-miR-876-3p, hsa-miR-877-3p, hsa-miR-877-5p, hsa-miR-885-3p, hsa-miR-887-5p, hsa-miR-888-3p, hsa-miR-889-3p, hsa-miR-890, hsa-miR-891a-3p,
hsa-miR-891a-5p, hsa-miR-892a, hsa-miR-892c-5p, hsa-miR-9-3p, hsa-miR-922, hsa-miR-92a-2-5p, hsa-miR-92a-3p, hsa-miR-92b-3p, hsa-miR-92b-5p, hsa-miR-93-5p, hsa-miR-935, hsa-miR-938, hsa-miR-939-5p, hsa-miR-940, hsa-miR-941, hsa-miR-942-5p, hsa-miR-943, hsa-miR-9500, hsa-miR-96-5p, hsa-miR-98-3p, hsa-miR-98-5p, hsa-miR-99a-5p
